MTMR6 (Homo sapiens): relations recorded in curated interaction databases

MTMR6 interacts with AATK (IntAct/BioGRID) [PMID 28065597]; ACTB (BioGRID) [PMID 34079125]; ALKBH4 (IntAct/BioGRID) [PMID 23145062]; AMOTL2 (IntAct/BioGRID) [PMID 25416956]; ANKRD39 (BioGRID) [PMID 33961781]; ATG9A (BioGRID) [PMID 34369648]; BAG2 (BioGRID) [PMID 33961781]; BBS7 (BioGRID) [PMID 27432908]; BCL6 (IntAct) [PMID 16147992]; BHMT (IntAct/BioGRID) [PMID 28514442, 33961781]; BICD2 (BioGRID) [PMID 28718761]; BMI1 (IntAct) [PMID 34316702]; BRCA2 (BioGRID) [PMID 27433848]; CARM1 (BioGRID) [PMID 27432908]; CCT4 (BioGRID) [PMID 28675297]; CCT6B (BioGRID) [PMID 28675297]; CDA (IntAct/BioGRID) [PMID 28514442, 33961781]; CEP170 (IntAct/BioGRID) [PMID 26638075]; CEP19 (IntAct/BioGRID) [PMID 26638075]; CTSE (IntAct/BioGRID) [PMID 28514442, 33961781]; CUEDC1 (BioGRID) [PMID 33961781]; DDHD1 (BioGRID) [PMID 33961781]; DDX55 (BioGRID) [PMID 33961781]; EBAG9 (BioGRID) [PMID 34079125]; EGFR (IntAct/BioGRID) [PMID 35384245].
MTMR6 interacts with ELAVL1 (BioGRID) [PMID 19322201]; ERBB3 (IntAct/BioGRID) [PMID 28065597]; ERBB4 (IntAct/BioGRID) [PMID 28065597]; FGFR1 (IntAct/BioGRID) [PMID 35384245]; FGFR2 (IntAct/BioGRID) [PMID 35384245]; FGFR4 (IntAct/BioGRID) [PMID 35384245]; FHIT (IntAct/BioGRID) [PMID 28514442, 33961781]; HIP1R (BioGRID) [PMID 26344197]; HSPA2 (BioGRID) [PMID 33961781]; HSPD1 (BioGRID) [PMID 28675297]; IFI30 (BioGRID) [PMID 27432908]; IFITM1 (BioGRID) [PMID 34709727]; IFITM3 (BioGRID) [PMID 34709727]; KCNJ5 (IntAct/BioGRID) [PMID 28514442, 33961781]; KCTD17 (IntAct/BioGRID) [PMID 26186194, 28514442, 33961781]; LAMTOR1 (BioGRID) [PMID 34079125]; LDAF1 (BioGRID) [PMID 33961781]; LMTK2 (IntAct/BioGRID) [PMID 28065597]; MID1IP1 (BioGRID) [PMID 33961781]; MTMR7 (IntAct/BioGRID) [PMID 28514442, 28675297, 33961781]; MTMR9 (IntAct/BioGRID/HPRD) [PMID 12890864, 21516116, 25416956, 25659891, 26344197, 27880917 and 3 more]; MTNR1B (IntAct/BioGRID) [PMID 26514267]; MTUS2 (IntAct/BioGRID) [PMID 25416956]; NBR1 (BioGRID) [PMID 33545068]; NMI (IntAct/BioGRID) [PMID 25416956].
MTMR6 interacts with OPTN (BioGRID) [PMID 33545068]; PCYT1A (BioGRID) [PMID 33961781]; PRKN (BioGRID) [PMID 35509820]; PRPF4 (BioGRID) [PMID 33961781]; PTK7 (IntAct/BioGRID) [PMID 28065597]; RAB11A (BioGRID) [PMID 34079125]; RAB3B (BioGRID) [PMID 34079125]; RAB4A (BioGRID) [PMID 34079125]; RAB5A (BioGRID) [PMID 34079125]; RAB9A (BioGRID) [PMID 34079125]; RAD50 (IntAct/BioGRID) [PMID 30021884]; RARG (IntAct/BioGRID) [PMID 21988832]; RNF181 (BioGRID) [PMID 33961781]; RNF43 (BioGRID) [PMID 34702444]; ROR2 (IntAct/BioGRID) [PMID 28065597]; RPL34 (BioGRID) [PMID 27432908]; SOAT1 (BioGRID) [PMID 27432908]; STIL (IntAct/BioGRID) [PMID 26638075]; STK25 (IntAct/BioGRID) [PMID 26186194, 28514442, 33961781]; STX6 (BioGRID) [PMID 34079125]; STX7 (BioGRID) [PMID 34079125]; TFRC (BioGRID) [PMID 34709727]; TGOLN2 (IntAct/BioGRID) [PMID 29568061]; TIMM10 (BioGRID) [PMID 33961781]; TJP2 (BioGRID) [PMID 34079125].
MTMR6 interacts with TMEM17 (IntAct/BioGRID) [PMID 26638075]; TRIM27 (IntAct/BioGRID) [PMID 25416956]; TRIM67 (BioGRID) [PMID 36215168]; TTN (BioGRID) [PMID 28675297]; TTR (BioGRID) [PMID 33961781]; UBQLN2 (BioGRID) [PMID 33277362]; ZFPL1 (BioGRID) [PMID 34079125]; ZWINT (IntAct/BioGRID) [PMID 26186194, 27432908, 28514442, 33961781].